voltage-gated potassium channel activity (GO:0005249)
Mus musculus, miEAA, GO Annotations indirect mature

microRNAs (67):
mmu-let-7b-5p, mmu-miR-1199-5p, mmu-miR-124-3p, mmu-miR-129-1-3p, mmu-miR-129-2-3p, mmu-miR-129-5p, mmu-miR-140-5p, mmu-miR-150-5p, mmu-miR-15a-5p, mmu-miR-17-5p, mmu-miR-181a-5p, mmu-miR-1896, mmu-miR-1897-5p, mmu-miR-1912-5p, mmu-miR-1971, mmu-miR-1981-5p, mmu-miR-199a-5p, mmu-miR-19a-3p, mmu-miR-19b-3p, mmu-miR-223-3p, mmu-miR-24-3p, mmu-miR-26a-5p, mmu-miR-297a-5p, mmu-miR-297b-5p, mmu-miR-297c-5p,
mmu-miR-301b-3p, mmu-miR-3064-5p, mmu-miR-3083-5p, mmu-miR-3085-3p, mmu-miR-3094-5p, mmu-miR-30e-5p, mmu-miR-3110-3p, mmu-miR-3110-5p, mmu-miR-335-3p, mmu-miR-340-5p, mmu-miR-342-3p, mmu-miR-3470b, mmu-miR-3473b, mmu-miR-34b-5p, mmu-miR-362-5p, mmu-miR-365-3p, mmu-miR-377-3p, mmu-miR-425-5p, mmu-miR-466d-5p, mmu-miR-466f-3p, mmu-miR-466i-3p, mmu-miR-466i-5p, mmu-miR-466k, mmu-miR-466l-5p, mmu-miR-466m-3p,
mmu-miR-466o-3p, mmu-miR-466q, mmu-miR-467f, mmu-miR-5124a, mmu-miR-5125, mmu-miR-5127, mmu-miR-541-5p, mmu-miR-582-5p, mmu-miR-669c-3p, mmu-miR-669m-3p, mmu-miR-686, mmu-miR-743a-3p, mmu-miR-743b-3p, mmu-miR-758-3p, mmu-miR-7b-5p, mmu-miR-873a-5p, mmu-miR-9-5p
